Disease: Hermansky-Pudlak syndrome due to AP3B1 deficiency
Species: Homo sapiens
Database: Orphanet rare diseases and associated genes
Identifier: ORPHA:664500
Parent terms: is a Hermansky-Pudlak syndrome due to AP-3 deficiency

Associated genes (1):
- AP3B1 (adaptor related protein complex 3 subunit beta 1): disease-causing germline mutation(s) (loss of function), PMID:10024875
